# ACAGAGC

Organism: Arabidopsis thaliana
Source: miEAA, miRBase Seed family mature

microRNAs (1):
ath-miR415
